Organism: Sus scrofa
Source: Gene Ontology annotations
Aspect: biological process
Evidence codes: IDA direct assay; IEA electronic annotation

Genes annotated directly (3):
- PACSIN3 (protein kinase C and casein kinase substrate in neurons 3): involved in, IEA
- PLN (phospholamban): involved in, IEA
- ADRA2A (adrenoceptor alpha 2A): involved in, IDA PMID:1354394

Further genes annotated to more specific terms (6):
MCUB EPO CBARP EPPIN UCP2 FKBP1B

GO term: negative regulation of calcium ion transport
Any process that stops, prevents, or reduces the frequency, rate or extent of the directed movement of calcium ions into, out of or within a cell, or between cells, by means of some agent such as a transporter or pore.
Identifier: GO:0051926
Synonyms: down regulation of calcium ion transport; down-regulation of calcium ion transport; downregulation of calcium ion transport; negative regulation of calcium transport
Parent terms: is a negative regulation of monoatomic ion transport; is a regulation of calcium ion transport
Regulates: negatively regulates calcium ion transport
Child terms with annotated genes: negative regulation of calcium ion import (1); negative regulation of calcium ion import into sarcoplasmic reticulum (1); negative regulation of calcium ion transmembrane transport (6)
